Organism: Bos taurus
Source: Gene Ontology annotations
Aspect: biological process
Evidence codes: IEA electronic annotation; ISS sequence or structural similarity

Genes annotated directly (1):
- RBM4 (RNA binding motif protein 4): involved in, ISS; IEA

Further genes annotated to more specific terms (2):
- SESN2 (sestrin 2)
- DNAJC3 (DnaJ heat shock protein family (Hsp40) member C3)

GO term: negative regulation of translation in response to stress
Any process that stops, prevents or reduces the rate of translation as a result of a stimulus indicating the organism is under stress.
Identifier: GO:0032055
Synonyms: down regulation of translation in response to stress; down-regulation of translation in response to stress; downregulation of translation in response to stress
Parent terms: is a negative regulation of translation; is a regulation of translation in response to stress
Child terms with annotated genes: negative regulation of translation in response to endoplasmic reticulum stress (2)
